Phenotype: haploinsufficient (part 9 of 12)
Species: Saccharomyces cerevisiae S288C
Database: Saccharomyces Genome Database phenotype annotations
Description: The heterozygous diploid displays a decreased growth rate relative to a diploid that is homozygous wild type at that locus.
Identifier: APO:0000152
Parent terms: is a fitness
Child terms with annotated genes: haploinsufficient (NVP-BHS345) (21)
Aspect: observable

Genes whose perturbation gives this phenotype, continued:
- URB1: null, heterozygous diploid, competitive growth, conditions that mimic Phase II of a batch fermentation (equi PMID:24040173
- BFR1: null, heterozygous diploid, competitive growth, turbidostat growth in FPM medium, Relative growth score: -0.0024 PMID:22244311
- CWH43: null, heterozygous diploid, competitive growth, turbidostat growth in FPM medium, Relative growth score: -0.0037 PMID:22244311
- YOR385W: null, heterozygous diploid, competitive growth, turbidostat growth in FPM medium, Relative growth score: -0.002 PMID:22244311
- CTP1: null, heterozygous diploid, competitive growth, turbidostat growth in FPM medium, Relative growth score: -0.015 PMID:22244311
- RDS3 (U2 snRNP complex subunit RDS3): null, heterozygous diploid, systematic mutation set PMID:29768403
- HTL1: null, heterozygous diploid, competitive growth, turbidostat growth in FPM medium, Relative growth score: -0.0167 PMID:22244311
- HAT2 (Hat2p): null, heterozygous diploid, competitive growth, turbidostat growth in FPM medium, Relative growth score: -0.0041 PMID:22244311
- NIP1: null, heterozygous diploid, competitive growth PMID:15716499; null, heterozygous diploid, competitive growth, turbidostat growth in FPM medium, Relative growth score: -0.0428 PMID:22244311; null, heterozygous diploid, systematic mutation set PMID:29768403
- TRX2: null, heterozygous diploid, competitive growth, turbidostat growth in FPM medium, Relative growth score: -0.0259 PMID:22244311
- PRY1: null, heterozygous diploid, competitive growth, turbidostat growth in FPM medium, Relative growth score: -0.0037 PMID:22244311
- RPS7B: null, heterozygous diploid, competitive growth PMID:15716499; null, heterozygous diploid, competitive growth, turbidostat growth in FPM medium, Relative growth score: -0.0099 PMID:22244311
- IMP4: null, heterozygous diploid, competitive growth PMID:15716499
- RAD3: null, heterozygous diploid, competitive growth, turbidostat growth in FPM medium, Relative growth score: -0.0038 PMID:22244311
- KIP2: null, heterozygous diploid, competitive growth, turbidostat growth in FPM medium, Relative growth score: -0.0031 PMID:22244311; null, heterozygous diploid, competitive growth, conditions that mimic Phase I of a batch fermentation (equiv PMID:24040173
- VPS63: null, heterozygous diploid, competitive growth, turbidostat growth in FPM medium, Relative growth score: -0.0081 PMID:22244311
- BUB3: null, heterozygous diploid, competitive growth, turbidostat growth in FPM medium, Relative growth score: -0.004 PMID:22244311
- MCM16: null, heterozygous diploid, competitive growth, turbidostat growth in FPM medium, Relative growth score: -0.0035 PMID:22244311
- NSE4: null, heterozygous diploid, systematic mutation set PMID:29768403
- YLR317W: null, heterozygous diploid, competitive growth, turbidostat growth in FPM medium, Relative growth score: -0.0034 PMID:22244311
- APM1: null, heterozygous diploid, competitive growth, turbidostat growth in FPM medium, Relative growth score: -0.0076 PMID:22244311
- RFC1: null, heterozygous diploid, systematic mutation set PMID:29768403
- BUD31: null, heterozygous diploid, competitive growth, turbidostat growth in FPM medium, Relative growth score: -0.0137 PMID:22244311
- TIF11: null, heterozygous diploid, competitive growth, turbidostat growth in FPM medium, Relative growth score: -0.0045 PMID:22244311
- PNP1: null, heterozygous diploid, competitive growth, turbidostat growth in FPM medium, Relative growth score: -0.0054 PMID:22244311
- MAD2: null, heterozygous diploid, competitive growth, turbidostat growth in FPM medium, Relative growth score: -0.0027 PMID:22244311
- YAP7: null, heterozygous diploid, competitive growth, turbidostat growth in FPM medium, Relative growth score: -0.0031 PMID:22244311
- TFC8: null, heterozygous diploid, systematic mutation set PMID:29768403
- DRS1: null, heterozygous diploid, competitive growth, turbidostat growth in FPM medium, Relative growth score: -0.0061 PMID:22244311; null, heterozygous diploid, systematic mutation set PMID:29768403
- TOS2: null, heterozygous diploid, competitive growth, turbidostat growth in FPM medium, Relative growth score: -0.0027 PMID:22244311
- RPS13: null, heterozygous diploid, competitive growth PMID:15716499; null, heterozygous diploid, competitive growth, turbidostat growth in FPM medium, Relative growth score: -0.0252 PMID:22244311; null, heterozygous diploid, systematic mutation set PMID:29768403
- SMC3: null, heterozygous diploid, systematic mutation set PMID:29768403
- HO: null, heterozygous diploid, competitive growth, turbidostat growth in FPM medium, Relative growth score: -0.0056 PMID:22244311
- RSA1: null, heterozygous diploid, competitive growth, conditions that mimic Phase I of a batch fermentation (equiv PMID:24040173
- NUP145: null, heterozygous diploid, competitive growth PMID:15716499; null, heterozygous diploid, systematic mutation set PMID:29768403
- YIM2: null, heterozygous diploid, competitive growth, turbidostat growth in FPM medium, Relative growth score: -0.0057 PMID:22244311
- RSC4: null, heterozygous diploid, competitive growth, turbidostat growth in FPM medium, Relative growth score: -0.0027 PMID:22244311
- YKR070W (uncharacterized protein): null, heterozygous diploid, competitive growth, turbidostat growth in FPM medium, Relative growth score: -0.0045 PMID:22244311
- YBP2: null, heterozygous diploid, competitive growth, turbidostat growth in FPM medium, Relative growth score: -0.0023 PMID:22244311
- DPB3: null, heterozygous diploid, competitive growth, turbidostat growth in FPM medium, Relative growth score: -0.0179 PMID:22244311
- CHS5: null, heterozygous diploid, competitive growth, turbidostat growth in FPM medium, Relative growth score: -0.0039 PMID:22244311
- SPC42: null, heterozygous diploid, systematic mutation set PMID:29768403
- HXT14: null, heterozygous diploid, competitive growth, turbidostat growth in FPM medium, Relative growth score: -0.0026 PMID:22244311
- COS12: null, heterozygous diploid, competitive growth, turbidostat growth in FPM medium, Relative growth score: -0.0034 PMID:22244311
- VMA6: null, heterozygous diploid, competitive growth, turbidostat growth in FPM medium, Relative growth score: -0.0035 PMID:22244311
- ARP2: null, heterozygous diploid, systematic mutation set PMID:29768403
- YDR133C: null, heterozygous diploid, competitive growth, turbidostat growth in FPM medium, Relative growth score: -0.0041 PMID:22244311
- MRPL4 (mitochondrial 54S ribosomal protein uL29m MRPL4): null, heterozygous diploid, competitive growth, turbidostat growth in FPM medium, Relative growth score: -0.0053 PMID:22244311
- PUF4: null, heterozygous diploid, competitive growth, turbidostat growth in FPM medium, Relative growth score: -0.0034 PMID:22244311; null, heterozygous diploid, competitive growth, conditions that mimic Phase I of a batch fermentation (equiv PMID:24040173
- SRP54: null, heterozygous diploid, systematic mutation set PMID:29768403
- RRP6: null, heterozygous diploid, competitive growth, turbidostat growth in FPM medium, Relative growth score: -0.0041 PMID:22244311
- UBP5: null, heterozygous diploid, competitive growth, turbidostat growth in FPM medium, Relative growth score: -0.004 PMID:22244311
- TTI1: null, heterozygous diploid, systematic mutation set PMID:29768403
- TRI1: null, heterozygous diploid, competitive growth, turbidostat growth in FPM medium, Relative growth score: -0.0032 PMID:22244311
- ZEO1: null, heterozygous diploid, competitive growth, turbidostat growth in FPM medium, Relative growth score: -0.0055 PMID:22244311
- RPL30: null, heterozygous diploid, competitive growth PMID:15716499; null, heterozygous diploid, systematic mutation set PMID:29768403
- RPL13A: null, heterozygous diploid, competitive growth PMID:15716499
- TAF1: null, heterozygous diploid, competitive growth PMID:15716499; null, heterozygous diploid, systematic mutation set PMID:29768403
- PIN4: null, heterozygous diploid, competitive growth, turbidostat growth in FPM medium, Relative growth score: -0.0055 PMID:22244311
- MRP7: null, heterozygous diploid, competitive growth, turbidostat growth in FPM medium, Relative growth score: -0.004 PMID:22244311
- RAV1: null, heterozygous diploid, competitive growth, turbidostat growth in FPM medium, Relative growth score: -0.0036 PMID:22244311; null, heterozygous diploid, competitive growth, conditions that mimic Phase I of a batch fermentation (equiv PMID:24040173
- RLI1: null, heterozygous diploid, competitive growth, turbidostat growth in FPM medium, Relative growth score: -0.0047 PMID:22244311
- SPO73: null, heterozygous diploid, competitive growth, turbidostat growth in FPM medium, Relative growth score: -0.0054 PMID:22244311
- RPB10: null, heterozygous diploid, competitive growth, turbidostat growth in FPM medium, Relative growth score: -0.0091 PMID:22244311; null, heterozygous diploid, systematic mutation set PMID:29768403
- NBP1: null, heterozygous diploid, systematic mutation set PMID:29768403
- TSR4 (small subunit rRNA maturation protein TSR4): null, heterozygous diploid, systematic mutation set PMID:29768403
- MIC12: null, heterozygous diploid, competitive growth, turbidostat growth in FPM medium, Relative growth score: -0.0059 PMID:22244311
- RPS23B: null, heterozygous diploid, competitive growth PMID:15716499; null, heterozygous diploid, competitive growth, turbidostat growth in FPM medium, Relative growth score: -0.0126 PMID:22244311
- MCM4: null, heterozygous diploid, systematic mutation set PMID:29768403
- EAF1: null, heterozygous diploid, competitive growth PMID:15716499
- MCM7 (DNA replication licensing factor MCM7): null, heterozygous diploid, competitive growth PMID:15716499; null, heterozygous diploid, systematic mutation set PMID:29768403
- JID1: null, heterozygous diploid, competitive growth, turbidostat growth in FPM medium, Relative growth score: -0.0047 PMID:22244311
- NTF2: null, heterozygous diploid, competitive growth, conditions that mimic Phase II of a batch fermentation (equi PMID:24040173; null, heterozygous diploid, systematic mutation set PMID:29768403
- OPI11: null, heterozygous diploid, competitive growth, turbidostat growth in FPM medium, Relative growth score: -0.0196 PMID:22244311
- MZM1: null, heterozygous diploid, competitive growth, turbidostat growth in FPM medium, Relative growth score: -0.0029 PMID:22244311
- SAM50: null, heterozygous diploid, competitive growth, turbidostat growth in FPM medium, Relative growth score: -0.003 PMID:22244311
- AGP2: null, heterozygous diploid, competitive growth, turbidostat growth in FPM medium, Relative growth score: -0.0029 PMID:22244311
- FRQ1: null, heterozygous diploid, systematic mutation set PMID:29768403
- YFR006W: null, heterozygous diploid, competitive growth, turbidostat growth in FPM medium, Relative growth score: -0.0033 PMID:22244311
- RPL22A: null, heterozygous diploid, competitive growth PMID:15716499; null, heterozygous diploid, competitive growth, turbidostat growth in FPM medium, Relative growth score: -0.0168 PMID:22244311
- PPM2: null, heterozygous diploid, competitive growth, turbidostat growth in FPM medium, Relative growth score: -0.0023 PMID:22244311
- SWS2: null, heterozygous diploid, competitive growth, turbidostat growth in FPM medium, Relative growth score: -0.0034 PMID:22244311
- CHM7: null, heterozygous diploid, competitive growth, turbidostat growth in FPM medium, Relative growth score: -0.0034 PMID:22244311; null, heterozygous diploid, competitive growth, conditions that mimic Phase II of a batch fermentation (equi PMID:24040173
- RPL35A: null, heterozygous diploid, competitive growth PMID:15716499; null, heterozygous diploid, competitive growth, turbidostat growth in FPM medium, Relative growth score: -0.0211 PMID:22244311
- ARP4: null, heterozygous diploid, systematic mutation set PMID:29768403
- SCC2: null, heterozygous diploid, competitive growth, turbidostat growth in FPM medium, Relative growth score: -0.0024 PMID:22244311
- NUP2: null, heterozygous diploid, competitive growth, turbidostat growth in FPM medium, Relative growth score: -0.0055 PMID:22244311
- ENO1: null, heterozygous diploid, competitive growth, conditions that mimic Phase II of a batch fermentation (equi PMID:24040173
- YLR076C: null, heterozygous diploid, competitive growth, turbidostat growth in FPM medium, Relative growth score: -0.0144 PMID:22244311; null, heterozygous diploid, competitive growth, conditions that mimic Phase I of a batch fermentation (equiv PMID:24040173; null, heterozygous diploid, systematic mutation set PMID:29768403
- SIT1: null, heterozygous diploid, competitive growth, conditions that mimic Phase I of a batch fermentation (equiv PMID:24040173
- SMF3: null, heterozygous diploid, competitive growth, turbidostat growth in FPM medium, Relative growth score: -0.0045 PMID:22244311
- ILV5 (ketol-acid reductoisomerase): null, heterozygous diploid, competitive growth, turbidostat growth in FPM medium, Relative growth score: -0.0076 PMID:22244311; null, heterozygous diploid, systematic mutation set PMID:29768403
- SPE3: null, heterozygous diploid, competitive growth, turbidostat growth in FPM medium, Relative growth score: -0.0066 PMID:22244311
- YMR247W-A: null, heterozygous diploid, competitive growth, conditions that mimic Phase I of a batch fermentation (equiv PMID:24040173
- RGP1: null, heterozygous diploid, competitive growth, turbidostat growth in FPM medium, Relative growth score: -0.004 PMID:22244311
- RPS5 (40S ribosomal protein uS7 RPS5): null, heterozygous diploid, competitive growth PMID:15716499; null, heterozygous diploid, systematic mutation set PMID:29768403
- ADE4 (amidophosphoribosyltransferase): null, heterozygous diploid, competitive growth, turbidostat growth in FPM medium, Relative growth score: -0.0044 PMID:22244311
- YBR292C: null, heterozygous diploid, competitive growth, turbidostat growth in FPM medium, Relative growth score: -0.0126 PMID:22244311
- BAP3: null, heterozygous diploid, competitive growth, turbidostat growth in FPM medium, Relative growth score: -0.0045 PMID:22244311
- YEL008W: null, heterozygous diploid, competitive growth, turbidostat growth in FPM medium, Relative growth score: -0.0041 PMID:22244311
- ZNF1: null, heterozygous diploid, competitive growth, turbidostat growth in FPM medium, Relative growth score: -0.005 PMID:22244311
- JJJ1: null, heterozygous diploid, competitive growth, turbidostat growth in FPM medium, Relative growth score: -0.0055 PMID:22244311
- SRP40 (Srp40p): null, heterozygous diploid, competitive growth, turbidostat growth in FPM medium, Relative growth score: -0.0024 PMID:22244311
- ATP17: null, heterozygous diploid, competitive growth, turbidostat growth in FPM medium, Relative growth score: -0.0048 PMID:22244311; null, heterozygous diploid, competitive growth, conditions that mimic Phase II of a batch fermentation (equi PMID:24040173
- YPL142C: null, heterozygous diploid, systematic mutation set PMID:29768403
- SPO23: null, heterozygous diploid, competitive growth, turbidostat growth in FPM medium, Relative growth score: -0.0044 PMID:22244311
- MTR10: null, heterozygous diploid, systematic mutation set PMID:29768403
- CSE1: null, heterozygous diploid, systematic mutation set PMID:29768403
- RPT4: null, heterozygous diploid, competitive growth, turbidostat growth in FPM medium, Relative growth score: -0.006 PMID:22244311; null, heterozygous diploid, systematic mutation set PMID:29768403
- RPI1: null, heterozygous diploid, competitive growth, turbidostat growth in FPM medium, Relative growth score: -0.0034 PMID:22244311
- YER158C (uncharacterized protein): null, heterozygous diploid, competitive growth, turbidostat growth in FPM medium, Relative growth score: -0.0061 PMID:22244311
- NUP82: null, heterozygous diploid, systematic mutation set PMID:29768403
- SPO7: null, heterozygous diploid, competitive growth, turbidostat growth in FPM medium, Relative growth score: -0.0063 PMID:22244311
- NOG2: null, heterozygous diploid, competitive growth PMID:15716499; null, heterozygous diploid, systematic mutation set PMID:29768403
- YMR290W-A: null, heterozygous diploid, competitive growth, turbidostat growth in FPM medium, Relative growth score: -0.0055 PMID:22244311
- GIP4: null, heterozygous diploid, competitive growth, turbidostat growth in FPM medium, Relative growth score: -0.006 PMID:22244311
- NOP4 (mRNA-binding ribosome biosynthesis protein NOP4): null, heterozygous diploid, competitive growth, turbidostat growth in FPM medium, Relative growth score: -0.0045 PMID:22244311
- PFU1: null, heterozygous diploid, competitive growth, turbidostat growth in FPM medium, Relative growth score: -0.0022 PMID:22244311
- YBR197C: null, heterozygous diploid, competitive growth, turbidostat growth in FPM medium, Relative growth score: -0.0029 PMID:22244311
- WHI3: null, heterozygous diploid, competitive growth, turbidostat growth in FPM medium, Relative growth score: -0.0125 PMID:22244311
- COG3: null, heterozygous diploid, competitive growth PMID:15716499; null, heterozygous diploid, competitive growth, turbidostat growth in FPM medium, Relative growth score: -0.0149 PMID:22244311; null, heterozygous diploid, systematic mutation set PMID:29768403
- SSA1: null, heterozygous diploid, competitive growth, turbidostat growth in FPM medium, Relative growth score: -0.0454 PMID:22244311
- MLC2: null, heterozygous diploid, competitive growth, turbidostat growth in FPM medium, Relative growth score: -0.0027 PMID:22244311
- YOL079W: null, heterozygous diploid, competitive growth, turbidostat growth in FPM medium, Relative growth score: -0.0022 PMID:22244311
- SIS1: null, heterozygous diploid, systematic mutation set PMID:29768403
- CAB3 (phosphopantothenoylcysteine decarboxylase complex subunit CAB3): null, heterozygous diploid, systematic mutation set PMID:29768403
- TFC6: null, heterozygous diploid, systematic mutation set PMID:29768403
- COY1: null, heterozygous diploid, competitive growth, turbidostat growth in FPM medium, Relative growth score: -0.0068 PMID:22244311
- SPC19: null, heterozygous diploid, systematic mutation set PMID:29768403
- SEC18: null, heterozygous diploid, systematic mutation set PMID:29768403
- RPT2 (proteasome regulatory particle base subunit RPT2): null, heterozygous diploid, competitive growth, turbidostat growth in FPM medium, Relative growth score: -0.0086 PMID:22244311; null, heterozygous diploid, systematic mutation set PMID:29768403
- TCP1: null, heterozygous diploid, competitive growth PMID:15716499; null, heterozygous diploid, competitive growth, turbidostat growth in FPM medium, Relative growth score: -0.0056 PMID:22244311; null, heterozygous diploid, systematic mutation set PMID:29768403
- UBP2: null, heterozygous diploid, competitive growth, turbidostat growth in FPM medium, Relative growth score: -0.0035 PMID:22244311
- REI1: null, heterozygous diploid, competitive growth PMID:15716499
- ARG56: null, heterozygous diploid, competitive growth, turbidostat growth in FPM medium, Relative growth score: -0.0082 PMID:22244311
- GEX2: null, heterozygous diploid, competitive growth, turbidostat growth in FPM medium, Relative growth score: -0.0036 PMID:22244311
- INP54: null, heterozygous diploid, competitive growth, turbidostat growth in FPM medium, Relative growth score: -0.0034 PMID:22244311; null, heterozygous diploid, competitive growth, conditions that mimic Phase I of a batch fermentation (equiv PMID:24040173
- RPB8: null, heterozygous diploid, competitive growth PMID:15716499; null, heterozygous diploid, competitive growth, turbidostat growth in FPM medium, Relative growth score: -0.0266 PMID:22244311; null, heterozygous diploid, systematic mutation set PMID:29768403
- MRPS12: null, heterozygous diploid, competitive growth, turbidostat growth in FPM medium, Relative growth score: -0.0032 PMID:22244311
- GRC3: null, heterozygous diploid, competitive growth, turbidostat growth in FPM medium, Relative growth score: -0.0032 PMID:22244311
- GPI18: null, heterozygous diploid, systematic mutation set PMID:29768403
- RET1: null, heterozygous diploid, competitive growth, turbidostat growth in FPM medium, Relative growth score: -0.0066 PMID:22244311; null, heterozygous diploid, systematic mutation set PMID:24374339; null, heterozygous diploid, systematic mutation set PMID:29768403
- FPR4: null, heterozygous diploid, competitive growth, turbidostat growth in FPM medium, Relative growth score: -0.0023 PMID:22244311
- NOP53: null, heterozygous diploid, competitive growth PMID:15716499; null, heterozygous diploid, competitive growth, turbidostat growth in FPM medium, Relative growth score: -0.0043 PMID:22244311
- YCR102W-A: null, heterozygous diploid, competitive growth, turbidostat growth in FPM medium, Relative growth score: -0.0071 PMID:22244311
- DEF1: null, heterozygous diploid, competitive growth PMID:15716499; null, heterozygous diploid, competitive growth, turbidostat growth in FPM medium, Relative growth score: -0.0144 PMID:22244311
- NCP1: null, heterozygous diploid, systematic mutation set PMID:29768403
- COQ6 (putative N,N-dimethylaniline monooxygenase COQ6): null, heterozygous diploid, competitive growth PMID:15716499
- IMH1: null, heterozygous diploid, competitive growth, turbidostat growth in FPM medium, Relative growth score: -0.0046 PMID:22244311
- AHC1 (Ahc1p): null, heterozygous diploid, competitive growth, conditions that mimic Phase II of a batch fermentation (equi PMID:24040173
- GLN1: null, heterozygous diploid, competitive growth, turbidostat growth in FPM medium, Relative growth score: -0.0051 PMID:22244311; null, heterozygous diploid, systematic mutation set PMID:29768403
- RHO3: null, heterozygous diploid, systematic mutation set PMID:29768403
- JHD1: null, heterozygous diploid, competitive growth, turbidostat growth in FPM medium, Relative growth score: -0.0068 PMID:22244311
- YDR491C: null, heterozygous diploid, competitive growth, turbidostat growth in FPM medium, Relative growth score: -0.0031 PMID:22244311
- YML084W: null, heterozygous diploid, competitive growth, conditions that mimic Phase II of a batch fermentation (equi PMID:24040173
- LOT5: null, heterozygous diploid, competitive growth, turbidostat growth in FPM medium, Relative growth score: -0.0043 PMID:22244311
- ADY4: null, heterozygous diploid, competitive growth, turbidostat growth in FPM medium, Relative growth score: -0.0044 PMID:22244311
- YBR284W: null, heterozygous diploid, competitive growth, turbidostat growth in FPM medium, Relative growth score: -0.0169 PMID:22244311
- DIE2: null, heterozygous diploid, competitive growth, turbidostat growth in FPM medium, Relative growth score: -0.0052 PMID:22244311
- DBP6 (putative ATP-dependent RNA helicase DBP6): null, heterozygous diploid, competitive growth, turbidostat growth in FPM medium, Relative growth score: -0.0027 PMID:22244311
- KEX2: null, heterozygous diploid, competitive growth, turbidostat growth in FPM medium, Relative growth score: -0.007 PMID:22244311
- LSM4: null, heterozygous diploid, competitive growth, turbidostat growth in FPM medium, Relative growth score: -0.0051 PMID:22244311
- DBP10: null, heterozygous diploid, competitive growth, turbidostat growth in FPM medium, Relative growth score: -0.0032 PMID:22244311; null, heterozygous diploid, systematic mutation set PMID:29768403
- SPT7 (SAGA histone acetyltransferase complex subunit SPT7): null, heterozygous diploid, competitive growth, turbidostat growth in FPM medium, Relative growth score: -0.0042 PMID:22244311
- CDC19: null, heterozygous diploid, competitive growth, turbidostat growth in FPM medium, Relative growth score: -0.0056 PMID:22244311; null, heterozygous diploid, competitive growth, conditions that mimic Phase I of a batch fermentation (equiv PMID:24040173; null, heterozygous diploid, systematic mutation set PMID:29768403
- PLC1: null, heterozygous diploid, competitive growth, turbidostat growth in FPM medium, Relative growth score: -0.006 PMID:22244311
- TOM40: null, heterozygous diploid, competitive growth, turbidostat growth in FPM medium, Relative growth score: -0.0077 PMID:22244311; null, heterozygous diploid, systematic mutation set PMID:29768403
- RPS10B: null, heterozygous diploid, competitive growth PMID:15716499; null, heterozygous diploid, competitive growth, turbidostat growth in FPM medium, Relative growth score: -0.0085 PMID:22244311
- SPO21: null, heterozygous diploid, competitive growth, turbidostat growth in FPM medium, Relative growth score: -0.0026 PMID:22244311
- VHT1: null, heterozygous diploid, competitive growth, turbidostat growth in FPM medium, Relative growth score: -0.0079 PMID:22244311
- UTP6: null, heterozygous diploid, competitive growth PMID:15716499
- YJL068C (S-formylglutathione hydrolase): null, heterozygous diploid, competitive growth, turbidostat growth in FPM medium, Relative growth score: -0.006 PMID:22244311
- KRE1: null, heterozygous diploid, competitive growth, conditions that mimic Phase II of a batch fermentation (equi PMID:24040173
- CDC33: null, heterozygous diploid, competitive growth, turbidostat growth in FPM medium, Relative growth score: -0.0032 PMID:22244311
- YDL196W: null, heterozygous diploid, systematic mutation set PMID:29768403
- COG2 (Golgi transport complex subunit COG2): null, heterozygous diploid, competitive growth, turbidostat growth in FPM medium, Relative growth score: -0.0066 PMID:22244311
- CCW22: null, heterozygous diploid, competitive growth, turbidostat growth in FPM medium, Relative growth score: -0.0051 PMID:22244311
- MTR2: null, heterozygous diploid, competitive growth, turbidostat growth in FPM medium, Relative growth score: -0.0035 PMID:22244311; null, heterozygous diploid, systematic mutation set PMID:29768403
- TOR1: null, heterozygous diploid, competitive growth, turbidostat growth in FPM medium, Relative growth score: -0.0038 PMID:22244311
- SEC16: null, heterozygous diploid, systematic mutation set PMID:29768403
- MAL13: null, heterozygous diploid, competitive growth, turbidostat growth in FPM medium, Relative growth score: -0.0029 PMID:22244311; null, heterozygous diploid, competitive growth, conditions that mimic Phase II of a batch fermentation (equi PMID:24040173
- LIN1: null, heterozygous diploid, competitive growth, turbidostat growth in FPM medium, Relative growth score: -0.0124 PMID:22244311
- YCR050C: null, heterozygous diploid, competitive growth, turbidostat growth in FPM medium, Relative growth score: -0.0202 PMID:22244311; null, heterozygous diploid, competitive growth, conditions that mimic Phase II of a batch fermentation (equi PMID:24040173
- TFS1: null, heterozygous diploid, competitive growth, turbidostat growth in FPM medium, Relative growth score: -0.004 PMID:22244311
- PSF1: null, heterozygous diploid, systematic mutation set PMID:29768403
- RPB7 (DNA-directed RNA polymerase II subunit RPB7): null, heterozygous diploid, competitive growth PMID:15716499; null, heterozygous diploid, competitive growth, turbidostat growth in FPM medium, Relative growth score: -0.0665 PMID:22244311; null, heterozygous diploid, systematic mutation set PMID:29768403
- SDH1: null, heterozygous diploid, competitive growth, turbidostat growth in FPM medium, Relative growth score: -0.0043 PMID:22244311
- YHL041W: null, heterozygous diploid, competitive growth, turbidostat growth in FPM medium, Relative growth score: -0.0066 PMID:22244311
- TEF2 (translation elongation factor EF-1 alpha): null, heterozygous diploid, systematic mutation set PMID:29768403
- MSP1: null, heterozygous diploid, competitive growth, turbidostat growth in FPM medium, Relative growth score: -0.0039 PMID:22244311
- TFB1: null, heterozygous diploid, systematic mutation set PMID:29768403
- MOB1: null, heterozygous diploid, systematic mutation set PMID:29768403
- AVT6: null, heterozygous diploid, competitive growth, conditions that mimic Phase I of a batch fermentation (equiv PMID:24040173
- TBS1: null, heterozygous diploid, competitive growth, turbidostat growth in FPM medium, Relative growth score: -0.0024 PMID:22244311
- OPI6: null, heterozygous diploid, competitive growth, turbidostat growth in FPM medium, Relative growth score: -0.0043 PMID:22244311
- MES1: null, heterozygous diploid, systematic mutation set PMID:29768403
- LSM3: null, heterozygous diploid, competitive growth, turbidostat growth in FPM medium, Relative growth score: -0.0037 PMID:22244311
- RRP42: null, heterozygous diploid, competitive growth, turbidostat growth in FPM medium, Relative growth score: -0.0055 PMID:22244311; null, heterozygous diploid, systematic mutation set PMID:29768403
- SBA1: null, heterozygous diploid, competitive growth, turbidostat growth in FPM medium, Relative growth score: -0.0021 PMID:22244311
- RHO4: null, heterozygous diploid, competitive growth, conditions that mimic Phase II of a batch fermentation (equi PMID:24040173
- SCS22: null, heterozygous diploid, competitive growth, turbidostat growth in FPM medium, Relative growth score: -0.0045 PMID:22244311
- MGM101: null, heterozygous diploid, competitive growth, turbidostat growth in FPM medium, Relative growth score: -0.0045 PMID:22244311; null, heterozygous diploid, competitive growth, conditions that mimic Phase I of a batch fermentation (equiv PMID:24040173
- NOP1: null, heterozygous diploid, competitive growth, turbidostat growth in FPM medium, Relative growth score: -0.006 PMID:22244311
- LST8: null, heterozygous diploid, competitive growth, turbidostat growth in FPM medium, Relative growth score: -0.0079 PMID:22244311; null, heterozygous diploid, systematic mutation set PMID:29768403
- NHX1 (bifunctional K:H/Na:H antiporter NHX1): null, heterozygous diploid, competitive growth, turbidostat growth in FPM medium, Relative growth score: -0.0027 PMID:22244311
